Organism: Mus musculus
Source: singleCellBase
Tissue: Blood

Markers, PMID 29311656 (2):
FGF Wnt

Cell type: Posterior end of the psm(presomitic mesoderm), Blood
Papers: Defining murine organogenesis at single-cell resolution reveals a role for the leukotriene pathway in regulating blood progenitor formation
